Organism: Candidozyma auris
Source: Gene Ontology annotations
Aspect: cellular component
Evidence codes: IEA electronic annotation

Genes annotated directly: part of, IEA (4):
B9J08_001616, B9J08_001897, B9J08_002369, B9J08_002749

GO term: nuclear SCF ubiquitin ligase complex
A ubiquitin ligase complex, located in the nucleus, in which a cullin from the Cul1 subfamily and a RING domain protein form the catalytic core; substrate specificity is conferred by a Skp1 adaptor and an F-box protein. SCF complexes are involved in targeting proteins for degradation by the proteasome. The best characterized complexes are those from yeast and mammals (with core subunits named Cdc53/Cul1, Rbx1/Hrt1/Roc1).
Identifier: GO:0043224
Synonyms: nuclear cullin complex; nuclear SCF complex; nuclear Skp1/Cul1/F-box protein complex
Parent terms: is a nuclear ubiquitin ligase complex; is a SCF ubiquitin ligase complex
